Organism: Mus musculus
Source: miEAA, GO Annotations indirect mature

microRNAs (19):
mmu-miR-1195 mmu-miR-1199-5p mmu-miR-125a-3p mmu-miR-139-5p mmu-miR-1946a mmu-miR-1946b mmu-miR-290a-5p mmu-miR-292a-5p mmu-miR-298-5p mmu-miR-3079-5p mmu-miR-3082-5p mmu-miR-3089-5p mmu-miR-5135 mmu-miR-546 mmu-miR-665-3p mmu-miR-706 mmu-miR-709 mmu-miR-759 mmu-miR-804

microRNA set: preantral ovarian follicle growth (GO:0001546)
